# PD230195

Organism: Homo sapiens
Source: Probes & Drugs

Targets (9):
- ALDH1A1 (aldehyde dehydrogenase 1 family member A1): biochemical pActivity 4.7
- CASP1 (caspase 1): biochemical pActivity 4.8
- CASP7 (caspase 7): biochemical pActivity 4.9
- GAA (alpha glucosidase): biochemical pActivity 4.4
- HPGD (15-hydroxyprostaglandin dehydrogenase): biochemical pActivity 4.55
- HSD17B10 (hydroxysteroid 17-beta dehydrogenase 10): biochemical pActivity 4.6
- IMPA1 (inositol monophosphatase 1): biochemical pActivity 4.95
- KDM4E (lysine demethylase 4E): biochemical pActivity 4.95
- LEF: biochemical pActivity 4.9
